# PMC7665890-elife-60151-supp1.docx-0-1A Top Down-Regulated Genes In 4EKI Cells

Organism: Homo sapiens
Source: Enrichr library Rummagene signatures
Set type: gene sets mined from supplementary tables of open-access papers
Resource: https://rummagene.com/

Labelled down (10):
ASNS, ATF3, ATF4, CARS1, GADD45A, GADD45B, HSPA5, PPP1R15A, WARS1, YARS1

Study: PMC7665890
